Organism: Homo sapiens
Source: Harmonizome dataset HMDB Metabolites of Enzymes
Set type: metabolite
Association: protein-metabolite associations by manual literature curation
Measurement: association by literature curation

Genes (34):
MOGAT1 SLC27A1 CES1 APOA4 APOB PNPLA4 CPT2 CETP LIPC LIPA APOA1 DGAT2 P4HB LIPE MGLL PNLIPRP1 MTTP PNLIP CPT1A LIPF LIPG LPL APOC3 APOA5 PNPLA3
MOGAT3 CPT1B PLB1 APOE CEL CD36 PNLIPRP2 DGAT1 MOGAT2

Gene set: TG(18:1(11Z)/24:0/24:1(15Z))
Link: http://www.hmdb.ca/metabolites/HMDB49203
